Organism: Drosophila melanogaster
Source: Gene Ontology annotations
Aspect: molecular function
Evidence codes: IBA biological aspect of ancestor; IEA electronic annotation; IGI genetic interaction; IMP mutant phenotype; ISS sequence or structural similarity; TAS traceable author statement

Genes annotated directly (9):
- Tim17b1 (Tim17b1): contributes to, IBA; ISS PMID:21998726
- Tim23 (Translocase of inner mitochondrial membrane 23): enables, IBA
- Trp1 (Translocation protein 1): enables, IGI with SGD:S000006015 (part of post-translational protein targeting to membrane, translocation; occurs in endoplasmic reticulum membrane) PMID:7957091; ISS; IBA
- Tim17b2 (Translocase inner membrane 17): contributes to, IBA; ISS PMID:21998726; ISS PMID:8893850
- Tim17b (Translocase of the inner mitochondrial membrane 17b): contributes to, IMP PMID:21998726; IBA | enables, ISS
- CG31229 (uncharacterized protein): enables, IBA
- Tom40 (Translocase of outer membrane 40): enables, TAS (part of protein import into mitochondrial matrix; occurs in mitochondrial outer membrane) PMID:36517509; TAS (part of beta barrel protein insertion into mitochondrial outer membrane; occurs in mitochondrial outer membrane) PMID:36517509; TAS (part of TOM-TIM22-mediated mitochondrial inner membrane protein insertion; occurs in mitochondrial outer membrane) PMID:36517509; TAS (part of TOM-TIM23-SORT-mediated protein insertion into the mitochondrial inner membrane; occurs in mitochondrial outer membrane) PMID:36517509; 4 more
- Sec61alpha (Sec61 alpha subunit): enables, IBA
- Tom7 (Translocase of outer membrane 7): contributes to, ISS

Genes annotated directly: enables, IEA; IBA (5):
- CG13426 (uncharacterized protein)
- CG4520 (uncharacterized protein)
- CG8860 (uncharacterized protein)
- Sec61gamma (Sec61 gamma subunit)
- tomboy40 (tomboy40)

Genes annotated directly: contributes to, IBA (5):
CG1724, mge, Tim17a1, Tim17a2, Tom70

Genes annotated directly: enables, ISS (5):
Pex14, Pex12, Pex2, Pex10, Pex13

Further genes annotated to more specific terms (2):
Bcs1 Hsc70-3

GO term: transmembrane protein transporter activity
Enables the transfer of a protein from one side of a membrane to the other.
Identifier: GO:0008320
Synonyms: protein transmembrane transporter activity
Parent terms: is a macromolecule transmembrane transporter activity; is a protein transporter activity
Child terms with annotated genes: protein-transporting ATPase activity (2)
